Progressive Neoplastic Disease
Homo sapiens, DisGeNET, all sources

UMLS: C0677932
Class: Neoplastic Process

Score 0.1 to 0.3 (7):
BRAF EGFR ERBB2 KRAS TP53 VEGFA CD274

Score below 0.1, mostly text-mined (377):
TNF, ALK, CD38, LOC102723407, LOC102724971, AR, IL6, IGHV3-69-1, AFP, IGH, IL2, IL10, ZAP70, IGHV3OR16-7, KLK3, BCL2, CEACAM5, IFNG, MYCN, PIK3CA, TGFB1, SMUG1, GINS2, ABL1, B2M,
CALCA, CSF2, ELK3, EPHB1, ESR1, CFH, IL4, NRAS, ABCB1, CCL2, SLC6A2, SOD1, SST, TYR, AKT1, XIAP, APOE, AREG, CD74, CTNNB1, DDT, EGF, FOLH1, CFHR1, HGF,
HLA-C, HLA-DRB1, HLA-G, HSPA5, IL15, IL18, CXCL10, ITGA4, KDR, MCL1, MDM2, MTR, NOTCH1, PDGFRB, PTGS2, RET, SCT, CCL5, STAT3, TTR, PROM1, GDF15, BCL2L11, NR1H3, TBC1D9,
SF3B1, IGHV1-69, RTEL1, COPD, MIR210, MIR31, LOC110806263, ACTN4, ALB, ALCAM, ANGPT2, APCS, BIRC3, BIRC5, APP, ARR3, ARRB1, STS, ATM, AVP, TNFRSF17, BCR, BDNF, BID, BMPR2,
BRCA1, BTK, TSPO, CASR, CD1B, CD247, MS4A1, CDA, CDK4, CDK9, CDKN2A, CEBPD, CENPC, CHGA, CHI3L1, COX8A, CRH, CRP, CXADR, CYP2A6, CYP17A1, DCX, SLC26A3, ATN1, DSC3,
DVL1, DVL2, DVL3, TYMP, ELN, ENO1, ERBB3, ERCC1, F2, FBN1, FCGR3A, FCGR3B, FES, FGFR3, FHIT, VEGFD, FLT3, FLT3LG, FXN, FSHMD1A, GEM, GFAP, GGT1, GLA, GLI1,
GNA12, GP2, GPT, GRN, GSTP1, HBB, HIF1A, HLA-A, HLA-B, HLA-DQB1, HLA-E, HMGB1, HPR, HPRT1, HRAS, HSD17B2, IDH1, IFNGR1, IFNGR2, IGF1R, IL1A, IL1B, IL1R1, IL1RN, IL4R,
CXCL8, IL15RA, IRF1, ITIH4, KRT10, LAG3, STMN1, LBR, LCN2, LEP, LEPR, MC1R, DNAJB9, MEF2C, MEFV, KITLG, CXCL9, MLH1, MMP2, MMP8, MMP9, MRC1, MT-CO2, MTX1, MUC1,
MXI1, MYC, NCAM1, NFKB1, NFKBIA, NOS2, NTRK1, ROR1, OSM, PAH, SERPINE1, SERPINB2, PECAM1, PGR, SERPINA1, PIK3CB, PIK3CD, PIK3CG, PIN1, PKD1, PLP1, PMP22, PMS2, POMC, PPIA,
PRKAR1A, MAP2K7, PRL, KLK6, PSEN1, PTPRC, RAD51, RBBP8, RELB, S100B, ATXN1, CCL4, CCL18, CCL19, SDC1, SDHD, SELE, SFTPD, SMPD1, SPG7, SSTR2, SYK, TAC1, ADAM17, TBX5,
TRBV20OR9-2, TEK, TF, TG, TGFA, TGFB2, TH, TIMP2, TK1, TLR1, TPI1, TPM3, TRAF6, TRPC5, TYMS, UBE2B, VCP, TRPV1, VWF, WNT5A, ZFP36, ALMS1, OPLL, ARHGEF5, FGF23,
MIA, TNFRSF25, CACNA1H, TIMELESS, CH25H, MYOM2, FCMR, IL32, PDLIM7, MDC1, HDAC4, RAPGEF5, NR1I3, SCO2, TENM1, TRIM13, MSLN, KLF2, TUBB4A, TIMM17A, AGR2, CXCL13, PDPN, HCP5, RIPK3,
ADAMTS13, WIF1, NLRP1, DKK1, FBXW11, BACE1, SH3BP4, PRDX5, HAVCR1, EIF2AK1, IGHV3-52, HIPK2, SETD2, ING4, LINC00328, PLCE1, IL23A, SPA17, CYCS, KRT20, DLL4, FEV, ZNF654, ATF7IP, ALLC,
CHPT1, S100A14, TENM2, ANKRD36B, IGAN1, GAS5, VSIR, NOD2, DHDDS, PNPLA3, CFHR5, CCDC54, HAVCR2, IL17F, AZIN2, NLRP5, BRAFP1, ZAR1, S100A7A, NANOS2, APRG1, GADL1, SLC35B2, MIR155, MIR18A,
MIR19B1, MIR200A, MIR206, MIR21, MIR221, MIR222, MIR224, MIR34A, MIR431, MIR451A, MIR432, WIPF3, UCA1, CXADRP1, GGTLC5P, SNORD116@, MIR532, MIR592, MIR605, MIR613, MUC5B, GGTLC3, GGT2P, GGTLC4P, MIR1226,
MIR4443, MTCO2P12
